Organism: Homo sapiens
Source: Harmonizome dataset GO Biological Process Annotations 2023
Set type: biological process
Association: gene-biological process associations from curated gene annotations
Measurement: association by literature curation

Genes (18):
TENM4 SERPINE2 DICER1 EGR2 ZNF365 ID2 CLCF1 TGFB1 TNFRSF1B CXCR4 PTPRZ1 BIN1 MDK BMP2 IL34 PTN HES1 NOTCH1

Gene set: positive regulation of glial cell differentiation
Any process that activates or increases the frequency, rate or extent of glia cell differentiation. (Gene Ontology, GO_0045687)
Link: http://amigo.geneontology.org/amigo/term/GO_0045687
